Elevated circulating 3-hydroxyisovalerylcarnitine concentration
Homo sapiens, Human Phenotype Ontology gene annotations

Concentration of 3-hydroxyisovalerylcarnitine in the blood circulation above the upper limit of normal.

Identifier: HP:0035028
Synonyms: Elevated circulating C5-OH acylcarnitine concentration
Parent terms: is a Elevated circulating C5 acylcarnitine concentration

Genes with this phenotype in their diseases (1):
- MCCC1 (methylcrotonyl-CoA carboxylase subunit 1): 3-methylcrotonyl-CoA carboxylase 1 deficiency (OMIM:210200, 1/1)
